GO0045499 chemorepellent activity
Homo sapiens, miEAA, miRWalk GO mature

microRNAs (11):
hsa-miR-125b-5p, hsa-miR-331-3p, hsa-miR-196a-5p, hsa-miR-615-3p, hsa-mir-877, hsa-miR-92a-3p, hsa-miR-335-5p, hsa-miR-330-3p, hsa-miR-758-3p, hsa-miR-455-3p, hsa-miR-93-5p
